Organism: Homo sapiens
Source: Harmonizome dataset HMDB Metabolites of Enzymes
Set type: metabolite
Association: protein-metabolite associations by manual literature curation
Measurement: association by literature curation

Genes (61):
- CD1D (CD1d molecule)
- ASAH2B (N-acylsphingosine amidohydrolase 2B)
- CERT1 (ceramide transporter 1)
- CD1C (CD1c molecule)
- GBGT1 (globoside alpha-1,3-N-acetylgalactosaminyltransferase 1 (FORS blood group))
- PIGH (phosphatidylinositol glycan anchor biosynthesis class H)
- PIGB (phosphatidylinositol glycan anchor biosynthesis class B)
- PIGU (phosphatidylinositol glycan anchor biosynthesis class U)
- PIGX (phosphatidylinositol glycan anchor biosynthesis class X)
- PLEKHA8P1 (pleckstrin homology domain containing A8 pseudogene 1)
- PIGV (phosphatidylinositol glycan anchor biosynthesis class V)
- UGCG (UDP-glucose ceramide glucosyltransferase)
- CERS5 (ceramide synthase 5)
- B3GNT5 (UDP-GlcNAc:betaGal beta-1,3-N-acetylglucosaminyltransferase 5)
- CD1B (CD1b molecule)
- PIGF (phosphatidylinositol glycan anchor biosynthesis class F)
- GM2A (ganglioside GM2 activator)
- ASAH2 (N-acylsphingosine amidohydrolase 2)
- PIGC (phosphatidylinositol glycan anchor biosynthesis class C)
- PIGT (phosphatidylinositol glycan anchor biosynthesis class T)
- PIGP (phosphatidylinositol glycan anchor biosynthesis class P)
- CD1E (CD1e molecule)
- PIGL (phosphatidylinositol glycan anchor biosynthesis class L)
- PIGZ (phosphatidylinositol glycan anchor biosynthesis class Z (Gwada blood group))
- SMPD2 (sphingomyelin phosphodiesterase 2)
- B3GALT5 (beta-1,3-galactosyltransferase 5)
- PLEKHA8 (pleckstrin homology domain containing A8)
- ACER1 (alkaline ceramidase 1)
- PIGO (phosphatidylinositol glycan anchor biosynthesis class O)
- KLRB1 (killer cell lectin like receptor B1)
- LCT (lactase)
- ABCA7 (ATP binding cassette subfamily A member 7)
- ASAH1 (N-acylsphingosine amidohydrolase 1)
- PIGW (phosphatidylinositol glycan anchor biosynthesis class W)
- CD1A (CD1a molecule)
- GLB1 (galactosidase beta 1)
- ENPP7 (ectonucleotide pyrophosphatase/phosphodiesterase 7)
- SMPD1 (sphingomyelin phosphodiesterase 1)
- SMPD4 (sphingomyelin phosphodiesterase 4)
- SMPD3 (sphingomyelin phosphodiesterase 3)
- PIGY (phosphatidylinositol glycan anchor biosynthesis class Y)
- ACER2 (alkaline ceramidase 2)
- GLTP (glycolipid transfer protein)
- PIGK (phosphatidylinositol glycan anchor biosynthesis class K)
- CPTP (ceramide-1-phosphate transfer protein)
- PRKAA1 (protein kinase AMP-activated catalytic subunit alpha 1)
- PIGS (phosphatidylinositol glycan anchor biosynthesis class S)
- PIGM (phosphatidylinositol glycan anchor biosynthesis class M)
- PIGQ (phosphatidylinositol glycan anchor biosynthesis class Q)
- GBA2 (glucosylceramidase beta 2)
- GPAA1 (glycosylphosphatidylinositol anchor attachment 1)
- GLTPD2 (glycolipid transfer protein domain containing 2)
- B4GALT6 (beta-1,4-galactosyltransferase 6)
- PIGG (phosphatidylinositol glycan anchor biosynthesis class G (EMM blood group))
- CERS1 (ceramide synthase 1)
- GALC (galactosylceramidase)
- NPC2 (NPC intracellular cholesterol transporter 2)
- PIGA (phosphatidylinositol glycan anchor biosynthesis class A)
- LBP (lipopolysaccharide binding protein)
- PIGN (phosphatidylinositol glycan anchor biosynthesis class N)
- GBA1 (glucosylceramidase beta 1)

Gene set: Glucosylceramide (d18:1/18:0)
Link: http://www.hmdb.ca/metabolites/HMDB04972
